Organism: Homo sapiens
Source: ChEA3 tissue library, liver
Content: genes co-expressed with the factor in samples of this tissue

Co-expressed genes (300):
CRB3P1, ANKRD33, RP11-347H15.1, HMCN2, PRY, CNTN6, RP11-654E17.2, RP11-548K12.2, RBMY2TP, FCGR2B, MTCO1P12, BARX1, BCL9P1, SHROOM2P1, RP11-263F14.3, RP5-1136G13.1, RP11-510N19.2, RPSAP33, TUBB4A, TPP1, AL050303.12, MTCO3P41, APOL5, RP11-1J4.1, ARSDP1,
AC004556.1, OR5BB1P, CEACAMP7, FRG2GP, MRPL42P4, OR52M2P, CLEC5A, FCGR2C, TP73, RP11-120J4.1, RP11-12L8.2, TMEM121, OR7E41P, CTD-2194M22.1, PIGPP4, MED14P1, PTGFR, HOXA13, OGG1, CAD, PDCL3P6, RP11-527L4.9, SPC24, CYP2R1, RP11-390F10.3,
ENHO, CTD-2516K3.3, GFY, RP11-348H3.5, ZYXP1, CCDC34, KIF18BP1, CHAF1A, CBY3, IGFL1P1, CLDN25, ARSF, CHCHD3, RP11-666O2.4, INCENP, CDKN2C, TRABD2A, RP11-989E6.11, RAP2CP1, LINC00328-2P, CTR9, RP1-21O18.3, TCF19, RCC2P1, CDKN2A,
RNF187, RP13-26D14.2, TUBB3P2, HSPA7, DPY19L2P5, FMO9P, SCGN, HNRNPAB, OR7D4, SGCE, COA7, AVPR2, NUP210, PPM1G, TLE2, TKT, MYO19, UHRF1, STIP1, CDC6, FEN1, SLC38A7, AC208162.1, AC225828.1, AC254847.1,
L1CAM, RP11-495P10.9, ZSWIM9, AKR1B1, SMC4, KCNJ4, CLSPN, LMO1, RBMY2EP, ELFN2, CCDC28B, TEDC1, ABCF1, TCOF1, GLE1, MCM2, HCN2, MCM3, DNMT1, HASPIN, COMMD9, YBX1, PKN3, LMNB1, PHF19,
HR, MGAT5B, SLC7A5, HCG9P5, SMIM45, RP11-886H22.1, BSNDP1, FOXM1, NACC1, E2F1, BASP1, ZMYND19, RP11-546B8.6, DMRTA2, DFFA, RAD21, MICB, FNDC10, SSRP1, CDC25B, VN1R88P, NPY4R, TIMELESS, NCOR2, GTSE1,
RP11-1E1.2, AC007326.1, NUP188, KCNJ12, H2BC2P, EXO1, STXBP1, TRIM9, RRM1, RNASEH2A, TCP10L3, FOXO6, NPY4R2, PA2G4, CEACAMP10, NCAPD2, NONO, PLCB3, LRRC26, PFAS, NME2, GRIN2D, VN1R92P, NOM1, RIBC2,
RP11-350O14.18, LARP1, FAM111B, LLNLR-271C9.1, MYPN, CBX2, DIO1, PSMC3IP, GBX2, RPL35, DISP3, CTC-461H2.2, MSH2, FLYWCH2, GPR156, ARPIN, NRM, RHOV, DDX23, QSOX2, ATP6V1C1, PRPF19, RP11-684B2.3, RPL18AP2, LSM14B,
GPR158, TONSL, FIBCD1, FOXL2, POLA2, KIF18B, MTA2, SENP3, POLD1, VEGFB, TROAP, TMEM250, RP11-666O2.5, TECTA, RP11-564D11.3, RACGAP1, SIX2, RP11-111E14.2, ZNF385A, RFC4, SEC13P1, RP11-143N13.4, MCM5, MCM4, HKDC1,
PAX4, RRP1B, RP6-204F4.2, NCAPG2, ANKRD13B, NDOR1, TAF6, HOXC13, LHX5, DTL, RP11-7G12.2, AE000658.25, GATA2, KRT81, LAS1L, ORC1, CDK5R2, CCHCR1, PRKDC, RP11-736N17.9, BRPF1, FOXD2, RP11-267M23.5, LONP1, YARS1,
BSNDP2, CCT6A, ARHGAP39, ADCY3, CENPB, PLCD3, LRP8, TCF20, ANP32A, ULK1, CYRIA, GABRE, SF3A1, PITX1, LRFN4, ALPG, BARHL1, TRIP13, SWAP70, COL5A3, RABL6, AC115115.4, RIMS4, HSPA8P13, WDR76,
RPL27A, GINS3, HOXD9, UCK2, CCT5, SH3GL2, NUP205, JPH3, KIF23, TRIM44, FBXL16, TLX3, FBXO27, MOGAT3, BCAR3, CDC45, RAD18, RECQL4, KPNB1, KIF4A, CDC25A, UPF3B, FN3K, ASF1B, AATF

Transcription factor: MAFA (MAF bZIP transcription factor A)
